# MIA PaCa-2

Organism: Homo sapiens
Source: Enrichr library DepMap WG CRISPR Screens Sanger CellLines 2019
Set type: genes whose CRISPR knockout reduces the fitness of a cancer cell line
Resource: https://depmap.org/

Genes (419):
CTU1, NDUFA11, BRI3, SRP72, RTCB, COG3, SASS6, TCP10L2, NDUFAB1, SKA3, WAC, RNF8, KIF14, CYCS, KRTAP5-3, DCTN4, HBS1L, VEZF1, CAD, EEF1E1, ADAR, TPRKB, STAMBP, LDB1, URM1,
CDK4, USP36, UBE2N, POLR1E, ZNF143, ATP5PD, EEF2KMT, PDCD6IP, FAAP20, GTF2H5, MRPS11, NT5DC1, USP12, MRPS5, MT1A, MRPL48, GTF2IRD2, LYRM7, TSEN2, CFLAR, MCL1, HGF, PPP1R15B, DPY30, ZNF273,
ZNF148, ULBP2, PPP2CA, PPP1CA, GANAB, DDX42, TUBB4B, EIF3H, TMEM258, EAPP, KDM2A, DCTN1, LIMS4, PSMC5, MRPL37, KRTAP4-7, HGS, DEFB128, FNBP4, UPK3BL1, BMPR1A, RAP1A, CCNB1, FURIN, SKP2,
ACIN1, ATP1B3, MRPS33, KNSTRN, BRD2, CEP55, ARID2, H2AC12, KIF20A, UBA6, IST1, TMSB4Y, CEP85, RAB28, DEFB125, HMGB1, E4F1, ZMAT5, ELP2, PDIA5, ATL2, ZRANB2, SLC2A1, UTP23, NXT1,
RPN2, SNRNP48, POT1, ZNF225, BRD8, MBD3, HIGD1A, PFDN5, PNISR, VPS29, HNRNPA1, PAF1, SPRR1B, INS, PAPOLA, FNTB, GNG5, DDX11, CHORDC1, CKS2, FLII, MRPL17, GYPE, NOP53, MAP3K7,
UBE2H, HNRNPA3, EMC7, IPO7, CTAG1B, OGDH, PRP4K, BPTF, SNRPC, ESCO2, NOL11, OSBP, TTF2, TCAF1, ARPC3, SPATA4, COX7C, USP18, TAF8, CXXC1, SUMO2, DYNC1LI2, SPAG5, RRAGA, BRWD1,
POLRMT, NDUFB7, SERP1, PELO, MRPS12, ZNF285, GTF3C4, SRSF6, CDS2, LMNA, GTF2H2, ATF2, ADAM21, RNF103-CHMP3, BDP1, E2F6, SLC7A5, MRPL10, MTPAP, MED26, TIPARP, MT1B, ACTR3C, SCAP, AGAP6,
ANGPTL3, PPAT, MAU2, OLA1, PPP6C, KRTAP5-5, TELO2, ZNF486, SLC3A2, ARF1, VPS16, GABPB1, CDCA5, DLD, IRS1, MLST8, WNK1, ACTR1A, ALG10, MICOS10, CWF19L2, CCNC, INTS5, SSBP3, NDUFB1,
LAMTOR1, GPATCH1, TRPM7, MRPS24, CDAN1, YWHAZ, NDUFA9, SPRR2G, COP1, DPAGT1, SRPRB, LUC7L2, USP8, FTSJ3, UBIAD1, FECH, PTMA, ZFX, PTBP1, HSBP1, POC1A, NAA30, PPP4R2, STARD7, TIMM23,
YWHAE, VPS37A, GOLT1B, UMPS, PFN1, COQ4, IPPK, CHD1, RPAIN, MRPS22, DENND10, RAB7A, IDH3A, AP1S2, SPMIP10, ASPM, XRN1, COX6B1, SCGB1C1, RUMY4, COA5, PAICS, BAZ1B, COX6C, TAF13,
ARHGAP11B, F9, TTF1, SLC4A7, DOHH, ZNF593, XCL1, TAF2, NIPBL, NSUN5, CHMP5, REPS1, LLPH, HSP90B1, UTP3, LENG8, BUD13, NUP58, RBSN, BAP1, H2BC5, VBP1, ZFC3H1, EIF2B1, MTRF1,
KAT5, MRPL43, TEFM, NDUFS2, FMC1-LUC7L2, NELFA, MRPL4, NELFE, RAP1B, LARP1B, GTF2IRD2B, DHX33, SLC25A5, RPN1, MRPS18C, NDUFA13, POLR1G, KRTAP9-2, ZNF217, TIMM22, ATP5F1B, RIMBP3B, CIT, TOE1, TAF5,
FAM50A, HNRNPA2B1, UROD, CSTF1, PRKAG1, MRPS6, RNF31, ACTB, PRPF39, YEATS4, USP7, PIK3CA, METAP2, OSTC, TFB2M, VEZT, DNAJC11, HIKESHI, NOA1, H2AZ1, EXOSC1, ZNHIT6, COXFA4, TTC4, ENSA,
TRA2B, ZNF141, GNAQ, PRDX3, SART1, ZNF85, PUM3, BTBD7, NT5DC3, ZNF569, WDR74, CD44, SDHB, LAMTOR2, EEF1G, CCDC86, SNX13, NUMA1, LCE2B, ITGAV, KIFC1, IGF1R, TFAM, ILK, UQCRH,
NDUFS5, SPANXA2, MBD3L3, CCDC174, ING3, PLA2G10, SEC16A, CCDC51, AP3S1, TMX2, THG1L, COX20, PARL, UBE2S, DHX30, RLIM, TRIM37, RHOA, TCEAL7, YPEL5, MST1, SRP14, HSPA13, MED8, ATP5MF,
PFDN1, MRPS25, DLST, SUGT1, NT5C3A, IGLON5, SLC25A38, ITGB5, WDR46, ATP5ME, NDE1, H2AB1, DDX3X, PPP3CB, ELMO2, GAR1, SMS, MOCS3, TDG, GML, RPS19BP1, DNM1L, EXOC2, EIF4G1, XPOT,
ELP6, VPS35, NOP9, DROSHA, TCERG1, DRD5, SLC31A1, VPS39, ARHGAP11A, DCP2, ZNF479, NDUFA3, GTF3C3, PRB1, VHL, HSPE1-MOB4, ASH2L, ARFRP1, KRAS
